Relations of Homo sapiens CLPTM1 in curated interaction databases, through Pathway Commons

CLPTM1 interacts with AP3S1 (BioGRID) [PMID 35271311]; APOM (BioGRID) [PMID 33961781]; ASIC1 (BioGRID) [PMID 33961781]; ASIC4 (IntAct/BioGRID) [PMID 28514442, 33961781]; ATP2A1 (BioGRID) [PMID 34079125]; BCAR1 (BioGRID) [PMID 33001583]; BTNL2 (BioGRID) [PMID 33961781]; CANX (BioGRID) [PMID 35271311]; CCDC47 (BioGRID) [PMID 35271311]; CCNF (BioGRID) [PMID 33729478]; CCR1 (BioGRID) [PMID 33961781]; CCR2 (IntAct/BioGRID) [PMID 28298427]; CCR4 (IntAct/BioGRID) [PMID 28298427]; CCR6 (BioGRID) [PMID 33961781]; CD1A (BioGRID) [PMID 33961781]; CFC1 (BioGRID) [PMID 33961781]; CFTR (IntAct/BioGRID) [PMID 26618866, 36012204]; CKAP4 (BioGRID) [PMID 34079125]; CLEC4D (BioGRID) [PMID 34709727]; CLGN (BioGRID) [PMID 33961781]; CLPP (BioGRID) [PMID 32628020]; COIL (BioGRID) [PMID 34079125]; COPS5 (BioGRID) [PMID 31950832]; CPEB4 (BioGRID) [PMID 29395067]; DERL1 (BioGRID) [PMID 34079125].
CLPTM1 interacts with DHH (BioGRID) [PMID 33961781]; DNAJB9 (BioGRID) [PMID 33961781]; DNAJC1 (BioGRID) [PMID 33957083]; EBAG9 (BioGRID) [PMID 34079125]; ELSPBP1 (BioGRID) [PMID 33961781]; ENTPD2 (BioGRID) [PMID 33961781]; ERGIC2 (BioGRID) [PMID 34079125]; ERGIC3 (IntAct/BioGRID) [PMID 26186194, 28514442, 33961781]; EZH2 (BioGRID) [PMID 36517590]; F2RL1 (IntAct/BioGRID) [PMID 28298427]; FAM241A (BioGRID) [PMID 35271311]; FBXO2 (BioGRID) [PMID 33961781]; FGFR1 (BioGRID) [PMID 18022941]; FHIP2B (IntAct) [PMID 34882091]; FZD7 (IntAct/BioGRID) [PMID 28298427]; GGH (BioGRID) [PMID 33961781]; GPR108 (BioGRID) [PMID 33961781]; GPR17 (BioGRID) [PMID 33961781]; GXYLT1 (BioGRID) [PMID 33961781]; HLA-G (BioGRID) [PMID 33961781]; HM13 (BioGRID) [PMID 33961781]; HNF4A (BIND) [PMID 14988562]; HSCB (IntAct/BioGRID) [PMID 28380382]; HSD17B11 (BioGRID) [PMID 34079125]; HSD3B7 (BioGRID) [PMID 34079125].
CLPTM1 interacts with HSPA8 (BioGRID) [PMID 32687490]; HTR3A (IntAct/BioGRID) [PMID 28514442, 33961781]; ISG15 (BioGRID) [PMID 33024031]; KLK15 (BioGRID) [PMID 33961781]; KLRC4 (BioGRID) [PMID 33961781]; LINC00839 (BioGRID) [PMID 30631154]; LMAN1 (IntAct/BioGRID) [PMID 27173435]; LMBR1L (BioGRID) [PMID 31073040]; LRRC59 (BioGRID) [PMID 34079125]; LRRN4CL (BioGRID) [PMID 33961781]; LYPD1 (BioGRID) [PMID 33961781]; MAPT (IntAct) [PMID 35063084]; MFNG (BioGRID) [PMID 33961781]; MRPL58 (BioGRID) [PMID 22939629]; NCEH1 (BioGRID) [PMID 33961781]; NCR3 (BioGRID) [PMID 33961781]; NPC1 (BioGRID) [PMID 33144569]; NTRK1 (BioGRID) [PMID 25921289]; ODF4 (IntAct/BioGRID) [PMID 28514442]; OR5M11 (BioGRID) [PMID 33961781]; OTULINL (BioGRID) [PMID 31056421]; P2RX2 (BioGRID) [PMID 33961781]; P2RY2 (BioGRID) [PMID 33961781]; PARD6B (IntAct/BioGRID) [PMID 26496610]; PDIA4 (BioGRID) [PMID 34079125].
CLPTM1 interacts with PGK1 (BioGRID) [PMID 35271311]; PLEKHA4 (BioGRID) [PMID 31091453]; PRG2 (BioGRID) [PMID 33961781]; PRKN (BioGRID) [PMID 35509820]; RB1CC1 (BioGRID) [PMID 34226595]; RBPJ (IntAct/BioGRID) [PMID 26496610]; RIGI (BioGRID) [PMID 32513696]; RNASEH2B (IntAct/BioGRID) [PMID 26496610]; RNF4 (BioGRID) [PMID 29180619]; RPN1 (BioGRID) [PMID 34079125]; RPN2 (BioGRID) [PMID 34079125]; SCNN1D (IntAct/BioGRID) [PMID 28514442, 33961781]; SDF2L1 (BioGRID) [PMID 33961781]; SEC61B (BioGRID) [PMID 34079125, 35271311]; SEC62 (BioGRID) [PMID 34079125]; SFTPC (BioGRID) [PMID 33961781]; SIRPD (BioGRID) [PMID 33961781]; SLC10A2 (BioGRID) [PMID 33961781]; SLC22A1 (BioGRID) [PMID 31318583]; SLC22A2 (BioGRID) [PMID 31318583]; SPPL2B (BioGRID) [PMID 33961781]; SRD5A2 (BioGRID) [PMID 33961781]; SSR1 (BioGRID) [PMID 34079125]; STIM1 (BioGRID) [PMID 34079125]; STT3B (IntAct/BioGRID) [PMID 27173435].
CLPTM1 interacts with SYVN1 (BioGRID) [PMID 32614325]; TCTN2 (IntAct/BioGRID) [PMID 27173435]; TGOLN2 (BioGRID) [PMID 35696571]; TM2D3 (BioGRID) [PMID 33961781]; TMC4 (BioGRID) [PMID 33961781]; TMEM106A (BioGRID) [PMID 33961781]; TMEM106B (BioGRID) [PMID 33545068]; TMEM255B (BioGRID) [PMID 33961781]; TMEM41B (BioGRID) [PMID 30352685]; TMPRSS12 (BioGRID) [PMID 33961781]; TMT1A (BioGRID) [PMID 34079125]; TP53 (BioGRID) [PMID 32807901]; TRIM25 (BioGRID) [PMID 29117863]; TRIM67 (BioGRID) [PMID 36215168]; UBAC2 (IntAct/BioGRID) [PMID 22119785]; UNC93B1 (BioGRID) [PMID 21903422]; VIRMA (BioGRID) [PMID 29507755]; ZRANB1 (BioGRID) [PMID 35944360].